THP1
Homo sapiens, Harmonizome dataset DepMap CRISPR Gene Dependency

Acute Myeloid Leukemia cell line (Cancer Dependency Map)

Link: https://depmap.org/portal/cell_line/ACH-000146
Set type: cell line
Association: gene-cell line associations by sensitivity of cell line to gene knockdown
Measurement: relative cell proliferation

Genes (640):
TRIM24, EXO5, RIMS3, COL9A2, PPT1, MFSD2A, MYCL, ZNF684, ZFP69B, ADIPOR2, IRF8, BMP8A, RIMKLA, SPX, RESF1, ZMPSTE24, OR56B1, SEC23B, PTHLH, GPCPD1, GFI1, CDK19, ATF7IP2, SLC38A4, MBD1,
MEF2D, TTC5, SEC31A, KCNV2, GOLGA7, ANKS1B, WSB1, PIK3CG, SPI1, PIK3R5, HPCAL4, ATF7IP, PREX1, HASPIN, CCDC177, EEIG2, KCNQ2, KMT5C, TNIK, TASOR, CDYL2, CEBPA, PEX5, FAM43B, KRT39,
LCNL1, BMP8B, HYI, SCAPER, KCNQ4, ABCD2, ANO6, SMARCD2, PEX12, BLOC1S1, SMPD2, TRIM33, ZSCAN23, PCDHGA10, SLC5A3, TAS2R14, UPK3A, SLC30A10, PDZRN3, TMTC1, TNFSF13, PSAPL1, CNRIP1, SOFU1, CNEP1R1,
CLDN2, ZFP69, DCAF10, TAL1, ZNF691, SLC30A1, UAP1L1, XCL1, STS, ALAS1, BORCS6, DBX2, JPH2, NAIF1, NT5C1A, DXO, CXCR4, SIAE, ABHD17B, CHD5, CDKN2D, ARL10, TMEM52B, ACOT2, ELF1,
CMTM3, ATG12, RIMS4, PIK3CD, ABCD1, FBXO7, BEND4, SLC44A5, MPL, GPR84, MS4A3, FGD4, PEX26, NBEAL2, SPNS2, ACSL4, SLF2, EDN2, C9orf152, SACK1G, TGFBI, PEX10, BCL2, SLC25A43, ABCG1,
EYA2, TCF15, UBL4A, TMEM132D, TMPRSS13, NRAS, MESP2, ZNF410, MARCHF6, ST8SIA1, WASHC3, TNN, GSTM4, SZT2, AHSP, GALNT14, CUL4A, RUNX2, CCL25, AGPAT3, ACOX1, ACER1, NR2F6, OR5A2, PPHLN1,
NOL4, CA13, FAM8A1, HSPG2, GNG5, BRICD5, MAMDC4, PRMT6, FAM81A, AMFR, PDZD8, BCO2, MYL10, IRF2BP2, PEX13, OR6C74, MAN2A1, TRHDE, RHD, OR8D4, CRIP1, PHLDA3, IGIP, CLDN22, TMEM41A,
STARD4, GLS, KCNMB1, GRXCR2, PEX6, ZBTB21, KCTD17, KLHL42, CLDN19, PDX1, SPRING1, MOG, LRRC42, IMMP1L, CTSC, KBTBD11, OTX1, OR5M8, SCARF1, TM4SF1, DESI1, SIRT7, GARNL3, INSYN2B, C2,
WASHC2A, NTN1, OR51T1, RTL10, WNT6, DKK2, AMIGO2, H2BC1, LDLRAD1, DDX17, ZNF93, COX8A, NXPH4, THAP8, IRX3, ZNF329, CDK20, RAF1, MME, EPHA4, SIVA1, PEX19, HLA-DQB1, VDAC2, PEX2,
NEU1, GIPC1, CFAP300, GAGE12H, GNA13, DNAJC4, TDP2, OR4F15, P3H1, GCLM, SH3GLB1, G6PD, MYB, PLXND1, DNPH1, PEX14, TMEM59, EMC6, ZMYND12, ABHD16A, PCDHB1, ARSF, OR2T35, SPAST, ZNF506,
MYH3, DHRS4L2, GPR150, SLC33A1, CDYL, ZNF606, CNIH4, SERAC1, SPHKAP, POTEE, C12orf75, CD6, DBNDD2, PDCD1, NDUFA7, CALHM1, EFNA1, OR6C76, CCDC22, CD300C, DFFB, GH1, IL23R, MAPK6, CXCL9,
VAMP2, EEF1E1, HOXC13, C1QTNF2, GPR183, SIGIRR, LARGE1, SP9, GLTPD2, GPX1, EEA1, CEACAM1, TRIM72, PPIAL4G, CCNF, CYP1A1, ZNF101, SLC36A1, NCR1, LARP6, STOML1, SLC17A1, LRRN1, LHX5, MORC2,
TAS2R10, LGALS7B, RABEP2, DDRGK1, SOCS6, MAPKAPK5, DENND5B, PEX1, AMN, SNTB1, MVB12A, C20orf96, CA14, USP17L10, ULK3, SGSM2, POTED, TYROBP, TIMD4, ACTRT3, DUSP18, ERP29, COQ10B, KRTAP4-6, ASRGL1,
OR5M11, BBS2, TMPRSS2, REG1A, DCP1B, RECK, CLEC11A, SCO1, TSHZ2, OR56B4, LPCAT3, SYCP3, KDM1A, MUCL3, AMACR, UBALD2, NCOA2, SHOX2, IFT70A, OR2T27, ZKSCAN4, TMEM135, UBE2J2, IL17D, UBE2D4,
PIP5K1C, STK11, DPP9, CBFB, CHN1, CITED4, CDH8, NPY, CHPT1, FLCN, CTF1, CGNL1, EGFL7, HECA, ECI1, PTGS2, DSC3, CIMIP2A, KRT75, HSD17B14, LCP2, CFB, ICAM5, C10orf67, CCND3,
TRIM25, TEP1, SH2D4B, GALR2, MAP3K20, POU4F3, DEAF1, LOXL2, OR51D1, SLC61A1, PEDS1, SFT2D3, ZFP36L2, C10orf71, MROH6, PCED1B, MSANTD4, SSUH2, TP53I3, EXOC2, DMRT2, SGPP2, ABCA5, JDP2, ADAM21,
B3GLCT, SH2D3A, KLF11, CFAP276, CDH9, ARHGEF4, EPN2, H1-5, FAR2, C1QL2, C6orf52, LIG1, MPHOSPH8, MXRA8, DMPK, MSX2, TAS2R16, ETFB, THBD, CLPB, IFNGR2, ELAPOR1, ACTC1, RBM15, CELF2,
CCDC71, OR2M4, RNF175, CCNJL, SESN2, ZNF704, CALM3, UNC5C, SIK3, ELOVL1, GABARAPL2, PIGG, ZCCHC3, GOT2, WFDC2, C1orf141, DUSP29, AKT1, MAGEB6, MACROD2, MMGT1, CPXM2, OR10AG1, ZEB2, OR2T4,
SSPN, OR4E2, LIPH, B4GALT5, LMX1B, KMT2A, BAALC, IGFLR1, TSPYL5, LOC105375355, C19orf33, LINGO1, PGAP4, HS3ST3B1, CCNP, LMNTD1, OR2H1, ST6GALNAC6, STX17, VPS13C, ITPK1, TMEM187, CCDC74B, LY9, ZNF638,
NKX1-2, GABARAP, CISD1, H4C3, PRICKLE2, NAXE, ANTXR2, SLC5A12, STK17A, PHF20, GRM2, WDR44, KCNK13, LIAT1, GAP43, SLIRP, TSC2, EDEM2, TRAFD1, PCYT2, MS4A5, MTF1, S100A3, KHDRBS2, CAMK2N1,
H2AC25, SYPL1, UBR3, KCNJ14, ANO5, OCEL1, PCCB, POU4F2, MED25, PCLO, TM2D3, SREBF2, VIPR2, ITPR2, CHN2, SIGLEC15, CBLN4, DHRS4, NHLH2, SMOC2, CTSL, FBXW5, HIPK3, NRL, TRIP10,
MGST3, GDPD5, MSH5, BLM, OR10G3, TMEM38B, PET117, SWSAP1, CPSF4L, TRIM58, SLC25A53, FUCA1, STRIP2, APOM, ZNF580, NCOA1, DAW1, CRIM1, HMCN1, SNN, ARHGAP11A, ANKMY1, RIMBP3, FIS1, HNRNPA2B1,
TRIP12, AKT1S1, PCDHGC5, ZFP64, MPST, EMC8, IGFBP5, ERN2, PDGFD, KRTAP4-9, COX10, RXRA, WDFY4, ACAP2, BOLL, DGUOK, LIPC, CGRRF1, CCDC185, CEPT1, HOXB6, CACNG6, PTGES, C3orf80, RAB18,
TMEM100, RPGR, RIN3, ASB11, KRT37, NPAP1, TMED5, CCR2, CARD9, DENND2D, TMX1, RLF, SHC3, DELE1, NLRP12, CEP55, CDCP2, PCDHGA1, DPY19L1, ZNF740, SAMD4B, DOCK8, GRPEL2, METTL27, KRTAP4-5,
PRG4, NHLRC1, FBXO22, KRT83, TRIM49D1, TFCP2, OR1L6, ZNF382, FGA, LMOD2, CALU, GJB4, HLX, ANKRD1, TBC1D24, SLC4A10, TMEM43, UGT1A5, SH2D7, PCP4L1, SLC7A1, DDR1, CXCL17, TRIM47, ASPM,
NEUROG1, GLTP, NEGR1, KRTAP9-8, ITM2B, RCE1, SLC26A9, FLI1, CDS2, TRIM65, DEFB131A, UPP2, ABCA2, EIF3K, UBE4A
